Organism: Bos taurus
Source: Gene Ontology annotations
Aspect: molecular function
Further genes annotated only to more specific terms: 332
Evidence codes: IBA biological aspect of ancestor

Genes annotated directly (1):
- PML (PML nuclear body scaffold): enables, IBA

GO term: ubiquitin-like protein ligase activity
Catalysis of the transfer of a ubiquitin-like protein (ULP) to a substrate protein via the reaction X-ULP + S = X + S-ULP, where X is either an E2 or E3 enzyme, the X-ULP linkage is a thioester bond, and the S-ULP linkage is an isopeptide bond between the C-terminal glycine of ULP and the epsilon-amino group of lysine residues in the substrate.
Identifier: GO:0061659
Synonyms: small conjugating protein ligase activity
Parent terms: is a ubiquitin-like protein transferase activity
Child terms with annotated genes: Atg8-family ligase activity (3); ubiquitin protein ligase activity (319); ISG15 ligase activity (1); NEDD8 ligase activity (3); SUMO ligase activity (11); UFM1 ligase activity (1)
